Organism: Rattus norvegicus
Source: Rat Genome Database disease ontology annotations
Evidence codes: ISO sequence orthology; ISS sequence or structural similarity

Genes annotated directly (1):
- Col11a2 (collagen type XI alpha 2 chain): ISO from CTD; ISO from OMIM; ISO from ClinVar PMID:10581026; 1 more

Disease: autosomal dominant nonsyndromic deafness 13
An autosomal dominant nonsyndromic deafness that is characterized by postlingual onset in the second decade of life with mid-frequency hearing loss and has material basis in mutation in the COL11A2 gene on chromosome 6p21.
Identifier: DOID:0110545
Synonyms: autosomal dominant deafness 13; AUTOSOMAL DOMINANT NONSYNDROMIC HEARING LOSS 13; DFNA13
Parent terms: is a autosomal dominant nonsyndromic deafness
